Organism: Candida albicans SC5314
Source: Gene Ontology annotations
Aspect: cellular component
Evidence codes: IBA biological aspect of ancestor; IEA electronic annotation; IMP mutant phenotype

Genes annotated directly (3):
- HYS2: part of, IEA; IBA
- POL3: part of, IEA; IBA
- POL32: part of, IMP PMID:36601868; IEA; IBA

GO term: delta DNA polymerase complex
A multimeric DNA polymerase enzyme complex which differs in composition amongst species; in humans it is a heterotetramer of four subunits of approximately 125, 50, 68 and 12kDa, while in S. cerevisiae, it has three different subunits which form a heterotrimer, and the active enzyme is a dimer of this heterotrimer. Functions in DNA replication, mismatch repair and excision repair.
Identifier: GO:0043625
Synonyms: delta-DNA polymerase complex
Parent terms: is a DNA polymerase complex; is a nuclear protein-containing complex; part of nuclear replisome
